Compound: L 755507
Species: Homo sapiens
Database: DGIdb

Targets (5):
- ADRB3 (adrenoceptor beta 3): agonist; GuideToPharmacology
- GBA1 (glucosylceramidase beta 1): DTC
- CYP3A4 (cytochrome P450 family 3 subfamily A member 4): DTC
- ALOX15 (arachidonate 15-lipoxygenase): DTC
- MAPT (microtubule associated protein tau): DTC
